abnormal adrenaline level
Mus musculus (genes given as human orthologs), Harmonizome dataset MPO Gene-Phenotype Associations

aberrant concentration in the blood or tissues of this catecholamine hormone that stimulates the adrenergic receptors and that causes systemic vasoconstriction and gastrointestinal relaxation, stimulates the heart, and dilates bronchi and cerebral vessels (Mammalian Phenotype Ontology, MP_0003962)

Link: http://www.informatics.jax.org/searches/Phat.cgi?id=MP:0003962
Set type: phenotype
Association: gene-phenotype associations from phenotyping studies of knockout mice
Measurement: association by various assays depending on phenotype

Genes (27):
NR3C1 CYP11A1 RIMS2 EGLN3 SLC6A2 AGTR2 MC2R RNLS POMC ARRDC3 NPPA UBE3A PNMT CRH TH ADCYAP1 MRAP2 FTO CHGA VAV2 BMAL1 ADIPOQ SLC23A2 CHGB VAV3
DBH NPAS2
